# UV protection

Organism: Homo sapiens
Source: Harmonizome dataset GO Biological Process Annotations 2023
Set type: biological process
Association: gene-biological process associations from curated gene annotations
Measurement: association by literature curation

Any process in which an organism or cell protects itself from ultraviolet radiation (UV), which may also result in resistance to repeated exposure to UV. (Gene Ontology, GO_0009650)

Genes (8):
FEN1, SDF4, GPX1, XPA, CAT, MFAP4, MC1R, SCARA3

Link: http://amigo.geneontology.org/amigo/term/GO_0009650
